# recycling endosome to Golgi transport

Organism: Homo sapiens
Source: Gene Ontology annotations
Aspect: biological process
Evidence codes: IBA biological aspect of ancestor; IMP mutant phenotype

The directed movement of substances from recycling endosomes to the Golgi.

Genes annotated directly (2):
- TBC1D14 (TBC1 domain family member 14): involved in, IMP PMID:17562788
- GCC2 (GRIP and coiled-coil domain containing 2): involved in, IMP PMID:17488291; IBA

Identifier: GO:0071955
Parent terms: is a retrograde transport, endosome to Golgi; is a Golgi vesicle transport
